# SGK1

Organism: Homo sapiens
Source: Harmonizome dataset Kinase Library Serine Threonine Kinome Atlas
Set type: kinase
Association: substrate-kinase associations from high-thorughput phosphoproteomics data
Measurement: protein phosphorylation by PSPA

serum/glucocorticoid regulated kinase 1. This gene encodes a serine/threonine protein kinase that plays an important role in cellular stress response. This kinase activates certain potassium, sodium, and chloride channels, suggesting an involvement in the regulation of processes such as cell survival, neuronal excitability, and renal sodium excretion. High levels of expression of this gene may contribute to conditions such as hypertension and diabetic nephropathy. Several alternatively spliced transcript variants encoding different isoforms have been noted for this gene. [provided by RefSeq, Jan 2009] (NCBI Entrez Gene Database, 6446)

Genes (100):
- UBE2O (ubiquitin conjugating enzyme E2 O)
- TTN (titin)
- PPP1R1A (protein phosphatase 1 regulatory inhibitor subunit 1A)
- PPP1R1C (protein phosphatase 1 regulatory inhibitor subunit 1C)
- PPP1R1B (protein phosphatase 1 regulatory inhibitor subunit 1B)
- IER2 (immediate early response 2)
- TP53RK (TP53 regulating kinase)
- TRIM17 (tripartite motif containing 17)
- BTK (Bruton tyrosine kinase)
- EMSY (EMSY transcriptional repressor, BRCA2 interacting)
- HEATR3 (HEAT repeat containing 3)
- KMT2A (lysine methyltransferase 2A)
- APTX (aprataxin)
- WNK1 (WNK lysine deficient protein kinase 1)
- BRCA1 (BRCA1 DNA repair associated)
- KIF27 (kinesin family member 27)
- KIF23 (kinesin family member 23)
- EHBP1L1 (EH domain binding protein 1 like 1)
- MKI67 (marker of proliferation Ki-67)
- PDE3A (phosphodiesterase 3A)
- PDE3B (phosphodiesterase 3B)
- SCAF1 (SR-related CTD associated factor 1)
- PLXNB1 (plexin B1)
- ARHGAP11A (Rho GTPase activating protein 11A)
- CTR9 (CTR9 component of Paf1/RNA polymerase II complex)
- AKAP12 (A-kinase anchoring protein 12)
- ALKBH5 (alkB homolog 5, RNA demethylase)
- THOC5 (THO complex subunit 5)
- PBRM1 (polybromo 1)
- CDC42BPA (CDC42 binding protein kinase alpha)
- FRMD4B (FERM domain containing 4B)
- VASP (vasodilator stimulated phosphoprotein)
- RPS6 (ribosomal protein S6)
- JADE2 (jade family PHD finger 2)
- PHF14 (PHD finger protein 14)
- CEP170B (centrosomal protein 170B)
- PRRT3 (proline rich transmembrane protein 3)
- CREBZF (CREB/ATF bZIP transcription factor)
- DMXL1 (Dmx like 1)
- MYO3A (myosin IIIA)
- BAHD1 (bromo adjacent homology domain containing 1)
- TRPS1 (transcriptional repressor GATA binding 1)
- MVD (mevalonate diphosphate decarboxylase)
- SRSF2 (serine and arginine rich splicing factor 2)
- PIGB (phosphatidylinositol glycan anchor biosynthesis class B)
- ATR (ATR checkpoint kinase)
- RBM34 (RNA binding motif protein 34)
- DEPDC5 (DEP domain containing 5, GATOR1 subcomplex subunit)
- S1PR1 (sphingosine-1-phosphate receptor 1)
- SLC8B1 (solute carrier family 8 member B1)
- RAPGEF6 (Rap guanine nucleotide exchange factor 6)
- RARA (retinoic acid receptor alpha)
- SUPT16H (SPT16 homolog, facilitates chromatin remodeling subunit)
- HBP1 (HMG-box transcription factor 1)
- GRK7 (G protein-coupled receptor kinase 7)
- GPR15 (G protein-coupled receptor 15)
- BMAL1 (basic helix-loop-helix ARNT like 1)
- MAP3K11 (mitogen-activated protein kinase kinase kinase 11)
- RARG (retinoic acid receptor gamma)
- SECISBP2L (SECIS binding protein 2 like)
- CDR2L (cerebellar degeneration related protein 2 like)
- URI1 (URI1 prefoldin like chaperone)
- ANKRD33B (ankyrin repeat domain 33B)
- GON4L (gon-4 like)
- RAPGEF2 (Rap guanine nucleotide exchange factor 2)
- CEP128 (centrosomal protein 128)
- SMARCC1 (SWI/SNF related BAF chromatin remodeling complex subunit C1)
- PYGO2 (pygopus family PHD finger 2)
- CDCA2 (cell division cycle associated 2)
- CDCA7 (cell division cycle associated 7)
- ZFP91 (ZFP91 zinc finger protein, atypical E3 ubiquitin ligase)
- CHKB (choline kinase beta)
- DSP (desmoplakin)
- KCNN2 (potassium calcium-activated channel subfamily N member 2)
- ATOSB (atos homolog B)
- PKD2 (polycystin 2, transient receptor potential cation channel)
- PPIP5K2 (diphosphoinositol pentakisphosphate kinase 2)
- ZFC3H1 (zinc finger C3H1-type containing)
- NELFA (negative elongation factor complex member A)
- TWIST1 (twist family bHLH transcription factor 1)
- PFKFB2 (6-phosphofructo-2-kinase/fructose-2,6-biphosphatase 2)
- SETD2 (SET domain containing 2, histone lysine methyltransferase)
- INTS3 (integrator complex subunit 3)
- REM2 (RRAD and GEM like GTPase 2)
- LARP4B (La ribonucleoprotein 4B)
- RASSF1 (Ras association domain family member 1)
- SLX9 (SLX9 ribosome biogenesis factor)
- EI24 (EI24 autophagy associated transmembrane protein)
- SETD1A (SET domain containing 1A, histone lysine methyltransferase)
- KIF4A (kinesin family member 4A)
- KANK1 (KN motif and ankyrin repeat domains 1)
- ASH1L (ASH1 like histone lysine methyltransferase)
- SUN2 (Sad1 and UNC84 domain containing 2)
- ZNF212 (zinc finger protein 212)
- KCNJ16 (potassium inwardly rectifying channel subfamily J member 16)
- KCNH2 (potassium voltage-gated channel subfamily H member 2)
- UBR5 (ubiquitin protein ligase E3 component n-recognin 5)
- POU5F1 (POU class 5 homeobox 1)
- PPP1R12A (protein phosphatase 1 regulatory subunit 12A)
- TBC1D4 (TBC1 domain family member 4)
